Organism: Homo sapiens
Source: LncTarD

Negatively regulated targets (1):
- CDKN1A (cyclin dependent kinase inhibitor 1A): Malignant glioma, cell proliferation(+);cell growth(+);cell cycle(+); PMID 31202814

Targets, other relation (2):
- 14-3-3beta: Malignant glioma, interact with protein, cell proliferation(+);cell growth(+);cell cycle(+); PMID 31202814
- 14-3-3alpha: Malignant glioma, interact with protein, cell proliferation(+);cell growth(+);cell cycle(+); PMID 31202814

Regulator (lncRNA or gene): RP11-732M18.3
